Organism: Mus musculus
Source: MSigDB 2026.2.Mm, GO biological process

Members (22):
Ar, Baz1b, Bdp1, Brf1, Brf2, Chd8, Ddx21, Dek, Ell, Ercc6, Foxa2, Ice1, Ice2, Inhba, Mtor, Mybbp1a, Myo1c, Rptor, Sf3b1, Smarca5, Tbp, Zc3h8

Set: GOBP_POSITIVE_REGULATION_OF_TRANSCRIPTION_BY_RNA_POLYMERASE_III
positive regulation of transcription by RNA polymerase III
Exact source: GO:0045945
